retrograde trans-synaptic signaling by endocannabinoid (GO:0098921)
Homo sapiens, miEAA, GO Annotations indirect mature

microRNAs (2):
- hsa-miR-127-3p
- hsa-miR-335-5p
